microRNA set: TMEM87A
Species: Homo sapiens
Database: miEAA, miRTarBase mature

microRNAs (5):
- hsa-miR-1-3p
- hsa-miR-107
- hsa-miR-16-5p
- hsa-miR-19a-3p
- hsa-miR-30a-5p
